cfa-miR-224
Canis lupus familiaris, miRDB v6.0

Method: targets predicted by MirTarget, scored from 50 to 100; a score above 80 is most likely real

Predicted targets, score 80 to 90 (48):
- SPPL3 (signal peptide peptidase like 3)
- CLDN20 (claudin 20)
- TIGD2 (tigger transposable element derived 2)
- UBQLN2 (ubiquilin 2)
- CNTN6 (contactin 6)
- LOC106557472 (torsin-1A-interacting protein 2-like)
- ROBO2 (roundabout guidance receptor 2)
- LOC607889 (ubiquitin-conjugating enzyme E2 N-like)
- NR4A1 (nuclear receptor subfamily 4 group A member 1)
- TTC3 (tetratricopeptide repeat domain 3)
- LHX9 (LIM homeobox 9)
- PRKAA2 (protein kinase AMP-activated catalytic subunit alpha 2)
- RGS5 (regulator of G protein signaling 5)
- EGFL6 (EGF like domain multiple 6)
- HNRNPU (heterogeneous nuclear ribonucleoprotein U)
- TFB1M (transcription factor B1, mitochondrial)
- SAMD11 (sterile alpha motif domain containing 11)
- ZNF655 (zinc finger protein 655)
- H3-3B (H3.3 histone B)
- TBL2 (transducin beta like 2)
- RELN (reelin)
- OTUB2 (OTU deubiquitinase, ubiquitin aldehyde binding 2)
- BPNT2 (3'(2'), 5'-bisphosphate nucleotidase 2)
- NNT (nicotinamide nucleotide transhydrogenase)
- ABHD10 (abhydrolase domain containing 10, depalmitoylase)
- EGR2 (early growth response 2)
- TRIM9 (tripartite motif containing 9)
- FRMD8 (FERM domain containing 8)
- SLMAP (sarcolemma associated protein)
- PRKCQ (protein kinase C theta)
- C1H19orf47 (chromosome 1 C19orf47 homolog)
- ME1 (malic enzyme 1)
- ATL2 (atlastin GTPase 2)
- KDM3A (lysine demethylase 3A)
- LOC609026 (C1q and TNF related 9)
- MFAP3 (microfibril associated protein 3)
- RNF38 (ring finger protein 38)
- MAMLD1 (mastermind like domain containing 1)
- MERTK (MER proto-oncogene, tyrosine kinase)
- ISM1 (isthmin 1)
- PTPN4 (protein tyrosine phosphatase non-receptor type 4)
- CDK9 (cyclin dependent kinase 9)
- RASSF8 (Ras association domain family member 8)
- MRC1 (mannose receptor C-type 1)
- CREBRF (CREB3 regulatory factor)
- PRND (prion like protein doppel)
- HOXD10 (homeobox D10)
- GABRG2 (gamma-aminobutyric acid type A receptor subunit gamma2)

Predicted targets, score 90 to 100 (12):
- ACSL4 (acyl-CoA synthetase long chain family member 4)
- BTRC (beta-transducin repeat containing E3 ubiquitin protein ligase)
- CPNE8 (copine 8)
- LOC609800 (CMRF35-like molecule 6)
- NFS1 (NFS1 cysteine desulfurase)
- PDCL (phosducin like)
- PDGFRA (platelet derived growth factor receptor alpha)
- PTX3 (pentraxin 3)
- RADX (RPA1 related single stranded DNA binding protein, X-linked)
- SNTN (sentan, cilia apical structure protein)
- THAP10 (THAP domain containing 10)
- TMEM9B (TMEM9 domain family member B)

Transcript models since retired from RefSeq, score 80 or more (82):
- XM_005641932
- XM_005631906
- XM_014122065
- XM_014122062
- XM_014122066
- XM_014114433
- XM_005626811
- XM_005638758
- XM_014120495
- XM_005617166
- XM_844168
- XM_005620346
- XM_005626816
- XM_014121426
- XM_536481
- XM_014109733
- XM_014108246
- XM_005615987
- XM_014109736
- XM_014109092
- XM_014122072
- XM_014107742
- XM_014122063
- XM_541002
- XM_005638895
- XM_014118795
- XM_005638906
- XM_005626810
- XM_536288
- XM_014111594
- XM_014113790
- XM_014118843
- XM_014116488
- XM_014122060
- XM_014110904
- XM_014122073
- XM_005617584
- XM_014118210
- XM_014118796
- XM_005641930
- XM_005637005
- XM_005616049
- XM_005638894
- XM_014122068
- XM_014115902
- XM_014117861
- XM_014122067
- XM_014119796
- XM_005641931
- XM_014109734
- XM_005626815
- XM_014121467
- XM_014108245
- XM_546292
- XM_014121706
- XM_844199
- XM_014121705
- XM_005620343
- XM_544872
- XM_014109729
- XM_014118794
- XM_014122059
- XM_014108577
- XM_537301
- XM_540737
- XM_005617167
- XM_005636676
- XM_005641496
- XM_014108555
- XM_014106525
- XM_540493
- XM_014122074
- XM_014109735
- XM_005626356
- XM_014122765
- XM_005617164
- XM_014113789
- XM_014115106
- XM_014111666
- XM_005615988
- XM_005626812
- XM_005617094
